Kinase: MAPK11 (mitogen-activated protein kinase 11)
Species: Homo sapiens
Database: KEA3, ARCHS4.coexp library
Content: genes co-expressed with the kinase across public RNA-seq samples

Co-expressed genes (300):
PTPN5, RAPGEF4, SLC17A7, MGAT3, NLGN2, GNB1, ATP2B3, GPSM1, JPH3, SLC25A23, ATP1A3, PTPA, MAPT, RPH3A, LRP3, CA11, PNCK, MAP1A, ATXN7L3, MAPK8IP2, RAP1GAP, PIP4K2B, SGSM2, MAPK8IP3, KIF1A,
NCDN, CAMK2A, NYAP1, SCN2B, TOLLIP, PIANP, SULT4A1, DIRAS1, CDC42BPB, FSCN1, NCS1, ZC3H7B, PPP1R9B, SYN2, RAB11FIP3, EEF1A2, LMTK1, NPTXR, CASKIN1, EVI5L, TMEM59L, KCNS1, NISCH, NRGN, CAMKK1,
ADCY1, MAPRE3, ZDHHC8, JPH4, BCL2L2, FAM219A, CHD5, ARHGEF4, AGAP2, RAB6B, MGAT5B, SYNGAP1, DYNLL2, PPFIA3, FAIM2, PDXP, STX1B, SPTBN2, SRCIN1, NDRG2, CTIF, PPP2R2C, IQSEC2, FAM131B, PPP1R12C,
SREBF2, KCNA2, CLSTN3, CBX7, CACNG7, HRH3, ARHGEF25, SNRNP70, NRXN2, KCTD17, KCNT1, SLC6A17, GSK3A, ZMIZ2, KIF3C, TNK2, CPLX2, IGSF8, CADM4, PSD, CTXN1, TMEM151A, CEND1, ELFN2, TAFA5,
PDZD4, ATP9A, ATN1, LMTK3, NPDC1, VAMP2, NAPB, ELAVL3, APC2, GAS7, PDE2A, RAB3A, AGAP3, CADM3, PAQR6, ADAM11, PRRT2, ADGRB2, BSN, MINK1, GABRD, MTSS2, CEP170B, ARF3, CAMTA2,
ZER1, APP, NRBP2, SEZ6L2, DVL1, INTS1, PPP2R5B, RNF112, LRRC4B, ZNF358, BRSK1, RNF187, LGI3, KIF5A, SEPTIN8, RNF208, CAMK2B, BRSK2, STMN3, THY1, CERS1, CENPB, ADD1, UNC13A, DUSP8,
STX1A, DLG4, MAP7D1, IDS, GPR162, MTURN, PRKCG, SCAF1, TNPO2, SLC8A2, ASPHD1, DNAJC5, PRKAR1B, CALM3, TMEM151B, NACC2, TUBB4A, CLIP2, ARHGAP33, HPCAL4, DLGAP3, MEGF8, TMEM132A, ASPNAT, UNC5A,
SYP, MAP3K10, SPTBN4, DGKZ, RUNDC3A, SBF1, GRINA, APBB1, FAM168A, VSTM2L, CELF3, SNCB, KNDC1, KCTD2, PHYHIP, PACSIN1, PPP3R1, MPPED1, PIP5K1C, ATP2B2, FBXO41, GIT1, CLIP3, ACAP3, CD99L2,
ANKRD24, SPTAN1, AK5, ATP13A2, SCAMP5, PNMA8B, KCNJ4, NDRG4, DNAJB2, NEURL4, CLSTN1, APLP1, RIMS4, ITPK1, TOM1L2, FAM168B, GNAO1, KLC2, CPLX1, IQSEC3, SHANK3, NGEF, RUSC2, DTX3, KCNJ9,
SEPTIN5, RBFOX1, B4GALNT4, PITPNM3, TMEM259, LINGO1, THRA, ADGRL1, DAB2IP, GABBR1, MAPK8IP1, DNM1, SEPTIN3, FAM163B, SLC25A22, NXPH3, LYNX1, CAMK2N1, STXBP1, KCNQ2, B3GAT1, CDK5R2, PLEKHM2, CAMKK2, GDI1,
SYNGR1, TPPP, CHST1, MPRIP, RGS11, HCN2, REEP2, ADGRB1, OLFM1, SV2A, ARHGDIG, KIF5C, TLE5, TEF, TAOK2, FBXL16, FAM171A2, PKD1, YWHAG, NSMF, DCTN1, TTBK1, SNPH, CHRM1, SNAP91,
SYN1, ARNT2, PI4KA, CNTNAP1, ANAPC2, SMIM10L2A, PHF24, EPB41L1, PALM, KCNH3, ABCA2, HPCA, KIFC2, RIMS3, ABR, FBXL19, CRTC1, BTBD2, ARHGEF17, PPFIA4, GRIN1, MLLT1, PACS2, PRRT1, DDN
